Factor: PROX1 (prospero homeobox 1) (part 2 of 2)
Species: Homo sapiens
Database: GTRD 20.06
Method: at least one ChIP-seq meta-cluster of the factor in the promoter, -1000 to +100 bp from the transcription start site

Bound genes, continued:
HIF1A-AS3, HIF1AN, HIGD2B, HIKESHI, HINT1, HINT3, HIPK3, HIRA, HIVEP1, HIVEP2, HKDC1, HLA-DMA, HLA-V, HM13, HMG20A, HMGB1, HMGB2, HMGB3, HMGCS1, HMGN5, HNF4A, HNF4A-AS1, HNF4G, HNRNPA1, HNRNPA2B1,
HNRNPD, HNRNPH1, HNRNPL, HNRNPLL, HOMEZ, HOXA10, HOXA13, HOXA5, HOXB-AS1, HOXB-AS3, HOXB2, HOXB4, HOXC9, HOXD3, HPGD, HPS4, HRCT1, HRH1, HROB, HS1BP3-IT1, HSD17B11, HSD17B2, HSD3B1, HSF2, HSP90B1,
HSP90B2P, HSPA1A, HSPA1B, HSPA8, HSPA9, HSPBAP1, HTR5A, HTR7, HTRA1, HTT, HUS1, HYAL2, HYCC1, ICE2, ID2-AS1, IDNK, IER3, IFI16, IFI6, IFIT3, IFNGR1, IFRD1, IFT172, IFT20, IFT46,
IFT54, IFT56, IFT57, IFT88, IFTAP, IGF1, IGF1R, IGF2BP2-AS1, IGF2BP3, IGF2R, IGFBP2, IGFL2-AS1, IGFL4, IGHV6-1, IGKC, IGLV1-44, IGLV1-47, IGSF23, IL10RB, IL11RA, IL17C, IL17RC, IL1B, IL1R1, IL1R2,
IL20RB, IL22RA1, IL23A, IL31RA, IL32, IL4I1, IL5, IL6, ILK, IMP4, INHBE, INO80C, INO80D, INPP1, INPP4A, INPP5K, INSYN2A, INTS1, INTS12, INTS13, INTS14, INTS15, INTS3, INTS4, INTS6,
INTS6-AS1, IPO11, IQCH, IQCN, IQSEC3, IREB2, IRF9, ISCA1, ISG20, ISL2, ISM1, ITGA1, ITGA2, ITGA3, ITGA6, ITGAE, ITGAV, ITGB1, ITGB1-DT, ITGB1BP1, ITGB4, ITGB5, ITGB7, ITGB8, ITPKB,
ITPR1, ITPRID2, ITPRIP, ITSN2, IVNS1ABP, IWS1, IYD, JADE1, JAZF1, JMJD1C, JPX, JRK, JUP, KALRN, KANSL1, KANSL1-AS1, KANSL1L, KANTR, KAT14, KAT5, KAT6A, KAZALD1, KAZN, KBTBD2, KBTBD6,
KBTBD6-DT, KBTBD8, KCNAB1, KCNC3, KCNG3, KCNH3, KCNIP4, KCNJ9, KCNK10, KCNN4, KCNQ1, KCNT1, KCTD18, KCTD3, KCTD9, KDM1A, KDM2A, KDM3A, KDM3B, KDM4B, KDM5A, KDM5B, KDSR, KIAA0040, KIAA0232,
KIAA0586, KIAA1217, KIF17, KIF1B, KIF26A, KIF2A, KIF6, KIFC3, KIZ, KLC1, KLF10, KLF3, KLF5, KLF6, KLF7, KLHDC2, KLHL21, KLHL26, KLHL42, KLHL6, KLHL6-AS1, KLHL9, KLK10, KLK6, KLKP1,
KLRC2, KLRD1, KLRK1, KMT2A, KMT5B, KMT5C, KPNA3, KPNA4, KPNA6, KPNA7, KPNB1, KPNB1-DT, KRABD5, KRT15, KRT17, KRT19, KRT23, KRT36, KRT5, KRT7, KRT7-AS, KRT8, KRT80, KRTAP2-3, KRTAP2-4,
KRTAP21-3, KRTAP5-7, KSR1, LACTB2-AS1, LAD1, LAMA3, LAMB3, LAMC1, LAMC2, LAMC3, LAMP1, LAMTOR3, LAPTM4A, LARS1, LATS2, LBX2, LBX2-AS1, LCE1E, LCK, LCMT1, LCMT1-AS1, LCORL, LDAH, LDHB, LDLR,
LDLRAD4, LDLRAD4-AS1, LDLRAP1, LEF1, LEF1-AS1, LEKR1, LEMD1, LENG1, LETM2, LETMD1, LFNG, LGALS1, LGALS4, LGALS8, LGALS8-AS1, LGALSL, LGI1, LGR5, LGR6, LHFPL5, LHFPL7, LIF, LIG1, LIMA1, LIMK1,
LIMS1, LIMS1-AS1, LIN7C, LINC00112, LINC00460, LINC00466, LINC00479, LINC00513, LINC00543, LINC00601, LINC00607, LINC00619, LINC00640, LINC00667, LINC00680, LINC00857, LINC00868, LINC00929, LINC00964, LINC00973, LINC01013, LINC01101, LINC01116, LINC01117, LINC01121,
LINC01124, LINC01132, LINC01152, LINC01159, LINC01204, LINC01227, LINC01234, LINC01275, LINC01276, LINC01303, LINC01342, LINC01347, LINC01353, LINC01366, LINC01392, LINC01399, LINC01411, LINC01429, LINC01431, LINC01483, LINC01485, LINC01511, LINC01513, LINC01605, LINC01619,
LINC01730, LINC01775, LINC01778, LINC01780, LINC01805, LINC01819, LINC01823, LINC01843, LINC01852, LINC01895, LINC01910, LINC02026, LINC02028, LINC02029, LINC02071, LINC02093, LINC02098, LINC02166, LINC02168, LINC02226, LINC02280, LINC02288, LINC02324, LINC02352, LINC02404,
LINC02453, LINC02454, LINC02458, LINC02530, LINC02547, LINC02563, LINC02611, LINC02614, LINC02643, LINC02709, LINC02742, LINC02747, LINC02757, LINC02777, LINC02863, LINC02901, LINC02944, LINC02950, LINC02971, LINC02985, LINC03016, LINC03033, LINC03046, LINC03064, LINC03110,
LINC03146, LINS1, LIPH, LIX1L-AS1, LLPH, LLPH-DT, LMAN1L, LMNB1, LMNB1-DT, LMO7, LMTK1, LNCATV, LNCOG, LNX2, LOC100128770, LOC100129589, LOC100131496, LOC100419318, LOC100419928, LOC100422493, LOC100506235, LOC100506405, LOC100507250, LOC101926964, LOC101927557,
LOC101927588, LOC101927687, LOC101927822, LOC101927993, LOC101928053, LOC101928596, LOC101928994, LOC101929494, LOC101929566, LOC102723834, LOC105274304, LOC105369908, LOC105370047, LOC105370947, LOC105371006, LOC105371773, LOC105372165, LOC105372988, LOC105374308, LOC105375635, LOC105375743, LOC105378933, LOC105379311, LOC107984948, LOC107986178,
LOC124900275, LOC124900291, LOC124900346, LOC124900414, LOC124900430, LOC124900554, LOC124900562, LOC124901165, LOC124901582, LOC124902062, LOC124902573, LOC124902629, LOC124903398, LOC124904154, LOC124904332, LOC124904478, LOC124904890, LOC124905013, LOC124905119, LOC124906209, LOC127814295, LOC284788, LOC388282, LOC389602, LOC729732,
LOC93429, LOH12CR2, LONP2, LONRF1, LPCAT4, LPIN1, LPIN3, LPXN, LRIG1, LRIG2, LRIG2-DT, LRP10, LRP11-AS1, LRRC32, LRRC37A5P, LRRC37A6P, LRRC49, LRRC52-AS1, LRRC8A, LRRK1, LSM11, LSP1, LTB4R, LTBP1, LTBP2,
LTBP4, LTV1, LUC7L2, LUCAT1, LUM, LY6G6D, LYL1, LYPLA2, LYRM1, LYSET, MAB21L3, MAB21L4, MACC1, MACROD2, MAD1L1, MAD2L2, MADD, MADD-AS1, MAFK, MAGI3, MAIP1, MALAT1, MAMDC2-AS1, MAN1A2, MAN2C1,
MANEA, MANEA-DT, MANSC1, MAP1S, MAP2K2, MAP2K3, MAP2K6, MAP3K11, MAP3K5, MAP3K6, MAP3K7, MAP3K7CL, MAP4K3, MAP4K3-DT, MAP4K4, MAP4K5, MAPK12, MAPK13, MAPK14, MAPK3, MAPK6, MAPK6-DT, MAPK8IP2, MARCHF10-AS1, MARCHF2,
MARCHF4, MARCHF5, MARCHF7, MARCHF9, MARK2, MAST2, MASTL, MAT2B, MATCAP2, MAX, MBD5, MBLAC1, MBNL1, MBOAT7, MBTPS1, MC1R, MC4R, MCC, MCCC2, MCF2L, MCFD2, MCL1, MCM8-AS1, MCOLN1, MCTP1,
MCTP2, MDH2, MDM2, MEAK7, MED14, MED19, MED21, MED23, MED24, MED4, MEF2C, MEF2C-AS2, MEF2D, MEGF11, MEIS1, MEIS2, MEMO1P4, MEPCE, METTL13, METTL25, METTL5, METTL8, METTL9, MEX3C, MFGE8,
MFNG, MFSD1, MFSD11, MFSD8, MGAM2, MGAT1, MGAT3, MGAT4A, MGAT4B, MGLL, MGME1, MGRN1, MGST1, MGST2, MGST3, MIA2, MIAT, MICAL3, MICALL1, MICOS10, MICOS10-DT, MICU2, MID1IP1, MIDN, MIGA2,
MINCR, MINDY1, MINDY2, MINDY2-DT, MINDY3, MIPEP, MIPEPP3, MIR100HG, MIR1228, MIR1249, MIR1250, MIR1302-3, MIR141, MIR1538, MIR155HG, MIR181A2HG, MIR182, MIR193BHG, MIR194-2HG, MIR200C, MIR200CHG, MIR2113HG, MIR2276, MIR22HG, MIR23A,
MIR27A, MIR298, MIR3142HG, MIR3165, MIR31HG, MIR3613, MIR3622B, MIR3646, MIR3649, MIR3926-2, MIR3929, MIR3934, MIR4312, MIR4435-2HG, MIR4437, MIR4458HG, MIR449C, MIR4515, MIR4522, MIR4638, MIR4645, MIR4673, MIR4708, MIR4716, MIR4736,
MIR5087, MIR5188, MIR5195, MIR548AU, MIR549A, MIR550B1, MIR5700, MIR584, MIR587, MIR602, MIR6076, MIR6077, MIR6124, MIR6828, MIR6853, MIR6860, MIR7-3, MIR7-3HG, MIR759, MIR8059, MIR8073, MIR933, MIR99AHG, MIRLET7IHG, MITD1,
MIX23, MKKS, MKLN1, MLKL, MMACHC, MME, MMEL1-AS1, MMRN2, MMS22L, MMUT, MOAP1, MOGAT3, MORF4L1, MOSPD1, MOV10, MPP1, MPPE1, MPST, MRAS, MRC2, MRE11, MROCKI, MRPL1, MRPL11, MRPL13,
MRPL19, MRPL3, MRPL30, MRPL35, MRPL40, MRPL44, MRPL57, MRPS14, MRPS16, MRPS27, MRPS30, MRPS30-DT, MRPS33, MSANTD3, MSANTD4, MSI2, MSL3P1, MSLN, MSMP, MST1R, MT-ATP6, MT-ATP8, MT-CO1, MT-CO2, MT-ND1,
MT-TD, MT-TI, MT-TK, MT-TL1, MT-TP, MT-TQ, MT-TS1, MT-TW, MT2A, MTA2, MTBP, MTCL3, MTCO3P12, MTERF1, MTHFD1L, MTHFD2, MTHFD2L, MTIF3, MTMR11, MTMR4, MTMR9, MTSS1, MTUS1, MUC1, MUC13,
MUC4, MUCL1, MUL1, MX2, MXI1, MYADM, MYBPC2, MYC, MYCN, MYEOV, MYH7B, MYH9, MYL12-AS1, MYL12A, MYL12B, MYL6, MYL6B-AS1, MYNN, MYO10, MYO15B, MYO1A, MYO1B, MYO1C, MYO5B, MYO7B,
MYOF, MYOM1, MZT1, N4BP1, N4BP2, N4BP2L2, NAA35, NAB2, NABP2, NACA4P, NACC1, NADK, NAE1, NAGLU, NAPEPLD, NAPG, NAV2-AS4, NAV3, NAXD-AS1, NBAS, NBEA, NBN, NBPF26, NBR1, NBR2,
NCAM2, NCAN, NCBP2L, NCBP3, NCEH1, NCOA1, NCOA6, NCOA7, NCOR1, NCOR2, NDRG1, NDST1, NDUFA12, NDUFAF1, NDUFAF3, NDUFS1, NDUFS7, NEBL, NECTIN2, NEDD4, NEDD4L, NEDD9, NEK2, NEK7, NELFB,
NEMF, NEMP1, NEMP2, NEU1, NEU4, NEUROD4, NFAT5, NFATC3, NFATC4, NFE2, NFE2L1, NFIA, NFIA-AS2, NFIB, NFKBIA, NFKBID, NFYA, NFYB, NGRN, NHEJ1, NHLRC1, NHSL1, NIBAN2, NID1, NIN,
NINJ2-AS1, NIP7, NKAPD1, NKD1, NLE1, NLGN1, NLGN2, NLN, NMBR, NME1, NME1-NME2, NMNAT3, NOAZFP, NOC3L, NOL11, NOL4L, NOL9, NOLC1, NOS2, NOSIP, NOTUM, NOXO1, NPAS1, NPAS4, NPC1,
NPHS1, NPTN, NR1D1, NR1H2, NR1I3, NR2C1, NR2F2, NR3C1, NR4A2, NRBF2, NREP, NRG1, NRP1, NRP2, NRSN2-AS1, NSA2, NSD1, NSFL1C, NSMCE1, NSMCE4A, NSUN3, NSUN5, NT5DC3, NT5DC4, NTHL1,
NTNG2, NTRK2, NTSR1, NUB1, NUCB1, NUDT13, NUDT14, NUDT3, NUDT9, NUF2, NUFIP2, NUMA1, NUP107, NUP155, NUP98, NUS1, NVL, NXN, NXPE2, OARD1, OAS1, OBP2B, ODC1, OFD1, OGDHL,
OGFOD3, OGFRL1, OGG1, OGT, OLMALINC, OLR1, OMA1, OPA1, OR11K2P, OR2AE1, OR9G1, OR9G3P, ORC4, OS9, OSBPL10, OSER1, OSER1-DT, OSGEPL1, OSGEPL1-AS1, OSGIN2, OTUD3, OTUD4, OTUD7B, OVOL2, OVOS2P,
OXR1, OXSR1, P4HTM, PABIR1, PABPC4, PACRG, PACSIN1, PACSIN2, PADI1, PAFAH2, PALS2, PAM, PANDAR, PANK1, PAQR3, PARP2, PAWRP1, PAX6, PAX8, PAX8-AS1, PAXBP1, PBDC1, PBX1, PCAT19, PCBP1-AS1,
PCBP3, PCCA, PCDH1, PCDH18, PCDH7, PCED1B, PCF11, PCGF2, PCID2, PCK1, PCK2, PCLAF, PCNX2, PCSK5, PDCL, PDCL3, PDE3A, PDE4C, PDE4DIPP6, PDE6D, PDE7B, PDGFB, PDGFRL, PDLIM1, PDLIM3,
PDLIM4, PDLIM5, PDXDC2P, PDXK, PDYN-AS1, PEAR1, PECAM1, PELI2, PELO, PELO-AS1, PER1, PER2, PERP, PES1, PEX11B, PEX3, PFKM, PFN2, PGAP2, PGK1, PGM2, PGRMC2, PHACTR4, PHAX, PHB1,
PHF12, PHGDH, PHGR1, PHIP, PHLDA1, PHLDB1, PHYHIP, PIBF1, PIF1, PIGL, PIH1D1, PIH1D2, PIK3C2A, PIK3C2B, PIK3R1, PIK3R3, PIM1, PIN4, PIPOX, PISD, PITPNA, PITPNC1, PITPNM1, PITX1-AS1, PIWIL2,
PIWIL4, PKD1, PKD1L2, PKM, PKP2, PKP3, PLA2G2E, PLA2G4D, PLAC8, PLAT, PLAUR, PLB1, PLEKHA6, PLEKHA8, PLEKHB1, PLEKHB2, PLEKHG2, PLEKHG3, PLEKHG4, PLEKHG5, PLEKHG6, PLEKHM1, PLEKHM2, PLEKHO1, PLK2,
PLK4, PLPP3, PLS1, PLS3, PLSCR1, PLSCR4, PLXDC1, PLXND1, PMEL, PML, PNKD, PNRC2, PODXL, PODXL2, POFUT3, POLD4, POLDIP3, POLG, POLG-DT, POLR1A, POLR1H, POLR1HASP, POLR3GL, PON2, PON3,
POR, POU2AF1, POU6F2, PPA2, PPARG, PPARGC1A, PPFIA3, PPFIBP2, PPHLN1, PPIAP68, PPIG, PPIL4, PPIL6, PPIP5K2, PPM1H, PPM1N, PPME1, PPP1CA, PPP1R11, PPP1R18, PPP1R1B, PPP1R1C, PPP1R36, PPP1R3C, PPP1R3D,
PPP1R42, PPP1R9A, PPP2CB, PPP2R2A, PPP2R2B, PPP3CA, PPP3CB-AS1, PPP3R1, PPP4C, PPP4R1, PPP4R3B, PPP4R3B-DT, PPP5D1P, PPP6R1, PPP6R2, PRCC, PRCP, PRDM1, PRDM10, PRDM2, PRDM8, PRECSIT, PREX2, PRF1, PRH1,
PRH1-PRR4, PRICKLE1, PRKAB1, PRKCB, PRKCH, PRKCI, PRKD2, PRKG2-AS1, PRKRIP1, PRLR, PROB1, PROCR, PROX1, PROX1-AS1, PRP4K, PRPF40B, PRPSAP1, PRR11, PRR13, PRR15, PRR4, PRR5L, PRR7, PRRC2B, PRSS36,
PRTG, PSAPL1, PSCA, PSEN2, PSG1, PSG11, PSMA3, PSMB4, PSMB5, PSMB7, PSMC2, PSMC3IP, PSMC6, PSMD3, PSMD5, PSMD6, PSME2, PSME2P3, PSME3IP1, PSMF1, PSMG2, PSORS1C1, PSTK, PTEN, PTGER4,
PTGES3, PTGES3L, PTGES3L-AARSD1, PTGR2, PTGR3, PTGS2, PTK2, PTK2B, PTP4A1, PTP4A2, PTPA, PTPN14, PTPN2, PTPN21, PTPN22, PTPN4, PTPN9, PTPRB, PTPRF, PTPRG, PTPRJ, PTPRM, PTPRO, PTRH2, PUS10,
PVT1, PWP1, PWWP2A, PXDC1, PXK, PXMP4, PXN, PYCARD-AS1, PZP, QNG1, QPCT, QTGAL, QTRT1P1, R3HCC1, R3HDML-AS1, RAB11A, RAB11FIP2, RAB11FIP3, RAB11FIP5, RAB13, RAB17-DT, RAB2B, RAB30, RAB32, RAB33B,
RAB3GAP1, RAB43, RAB5B, RAB7B, RABGAP1L, RAD1, RAD51B, RAG1, RAI14, RALB, RALBP1, RALGPS1, RALY, RANBP17, RAPGEF1, RAPGEF2, RAPGEF3, RAPGEF4, RAPGEF6, RAPGEFL1, RAPH1, RARA, RASD1, RASIP1, RASSF3,
RASSF3-AS1, RASSF4, RBBP5, RBIS, RBM23, RBM25, RBM45, RBM47, RBM8A, RBMS2, RBMS3, RBMS3-AS3, RBSN, RCAN1, RCBTB2, RCOR1, RCOR3, RDH10-AS1, RDH13, RDH5, RDX, RECQL, REEP3, RELL1, REN,
REPS1, RERE, RESF1, RETREG1, REV1, REV3L, REX1BD, REXO4, RFC3, RFFL, RFPL2, RFX3, RFX8, RGMA, RGMB, RGP1, RGS12, RGS20, RGS3, RGS5, RGS5-AS1, RHOC, RHOF, RHOG, RHOJ,
RHOQ, RIC1, RICTOR, RIMKLB, RIN2, RIOK2, RIOK3, RIPK4, RIPOR1, RLIM, RMDN1, RMP24, RN7SKP119, RN7SKP192, RN7SKP241, RN7SKP258, RN7SKP288, RN7SL237P, RN7SL3, RN7SL30P, RN7SL321P, RN7SL346P, RN7SL382P, RN7SL50P, RN7SL521P,
RN7SL525P, RN7SL635P, RN7SL684P, RN7SL688P, RNA5SP146, RNA5SP237, RNA5SP283, RNA5SP481, RNA5SP55, RNA5SP60, RNASE11, RNASE4, RNF10, RNF139-DT, RNF145, RNF186, RNF19A, RNF216, RNF216P1, RNF217, RNF220, RNF223, RNF31, RNF38, RNF39,
RNF43, RNFT2, RNU1-134P, RNU12, RNU4-2, RNU4-41P, RNU4-64P, RNU4ATAC, RNU4ATAC2P, RNU5A-8P, RNU5B-1, RNU5D-1, RNU5F-1, RNU6-1172P, RNU6-316P, RNU6-433P, RNU6-728P, RNU6-793P, RNU6-8, RNU6-800P, RNU6-821P, RNU6-919P, RNU6-936P, RNU6-993P, RNU6ATAC14P,
RNU6ATAC32P, RNVU1-14, RNVU1-15, RNVU1-19, RNVU1-21, RNVU1-27, RNVU1-3, RNVU1-4, RNY1, RNY1P1, RNY3, RNY3P16, RO60, ROBO1, ROBO4, ROCK1P1, ROCK2, RORA-AS1, RP1, RPA3, RPH3A, RPH3AL, RPL10P15, RPL21P117, RPL23AP66,
RPL26, RPL26L1, RPL26L1-AS1, RPL27, RPL37, RPL5, RPL6, RPL7AP74, RPL7AP83, RPL7L1P8, RPL7P29, RPN2, RPS15A, RPS17P6, RPS18P3, RPS19BP1, RPS20, RPS23P5, RPS25P7, RPS26, RPS27, RPS27L, RPS3A, RPS5P5, RPS6,
RPS6KA1, RPS6KA2, RPS6KC1, RPS6P8, RPS7, RPS8, RRAS, RREB1, RRP8, RSBN1L, RSF1, RSPH14, RSPH4A, RSPRY1, RTL6, RTN2, RTN4, RUBCN, RUFY2, RUNDC1, RUNX1T1, RXFP4, S100A10, S100A11, S100A16,
S100A2, S100A3, S100A4, S100A5, SAAL1, SACK1E, SACM1L, SAE1, SAMD4A, SAP30BP-AS1, SAR1B, SART3, SAXO1, SAXO2, SAXO5, SBDS, SCAF11, SCAF8, SCAMP1, SCAMP3, SCAND1, SCAP, SCARNA2, SCAT1, SCEL,
SCLT1, SCN5A, SCNN1A, SCOC, SCP2, SCRT1, SCUBE1, SCUBE1-AS1, SCUBE2, SCYL3, SDCBP2, SDHAF3, SEC14L1, SEC1P, SEC22B, SEC23A-AS1, SEC24B, SEC24B-AS1, SECISBP2L, SEL1L2, SEL1L3, SELENOP, SEM1, SEMA3A, SEMA3B,
SEMA3C, SEMA3D, SEMA3F, SEMA4C, SEMA4D, SEMA4G, SEMA6B, SEMA7A, SEPHS1, SEPTIN1, SEPTIN10, SEPTIN11, SEPTIN8, SEPTIN9, SERBP1, SERPINA1, SERPINB1, SERPINB8, SERPINE1, SERTAD2, SESN1, SESN2, SESN3, SET, SETD5,
SETDB2, SEZ6L, SF3B6, SFN, SFPQ, SFR1, SFT2D3, SFTA3, SGK1, SGK2, SGMS2, SGO2, SGPP1, SGPP2, SH2D5, SH3BGRL, SH3BGRL2, SH3BP1, SH3BP2, SH3BP4, SH3D19, SH3GL1, SH3KBP1, SH3PXD2A-AS1, SH3RF1,
SH3RF2, SH3TC1, SH3TC2, SH3TC2-DT, SHB, SHC1, SHISA5, SHLD1, SHOC2, SIAH1, SIGIRR, SIKE1, SIN3B, SINHCAF, SIPA1, SIPA1L1, SIPA1L1-AS1, SIPA1L3, SIRPB2, SIRT4, SIX1, SKA2, SKA3, SKAP2, SKIL,
SKP1, SLAIN2, SLC11A2, SLC12A6, SLC12A7, SLC12A8, SLC16A4, SLC16A5, SLC16A7, SLC1A4, SLC1A5, SLC20A2, SLC22A11, SLC22A5, SLC24A1, SLC25A23, SLC25A24, SLC25A25, SLC25A37, SLC25A4, SLC25A45, SLC25A5, SLC25A5-AS1, SLC26A11, SLC26A3,
SLC26A4, SLC27A3, SLC2A14, SLC2A3, SLC2A9, SLC30A7, SLC31A2, SLC35B1, SLC35B2, SLC35B3, SLC35D4, SLC35E4, SLC35F2, SLC35F5, SLC36A4, SLC38A10, SLC38A4-AS1, SLC38A5, SLC39A1, SLC39A14, SLC39A5, SLC3A2, SLC41A2, SLC43A3, SLC44A1,
SLC44A4, SLC45A4, SLC49A4, SLC4A8, SLC51B, SLC52A3, SLC60A1, SLC61A1, SLC67A1, SLC6A6, SLC7A6, SLC7A7, SLC7A8, SLC8B1, SLC9A4, SLC9A8, SLC9D1, SLCO3A1, SLFN12, SLFN5, SLFNL1-AS1, SLMAP, SLPI, SLTM, SLX4IP,
SMAD3, SMAD3-AS1, SMAD6, SMAD7, SMAGP, SMARCA2, SMARCAD1, SMARCAD1-DT, SMC4, SMCO2, SMG1, SMG1P3, SMG7, SMG7-AS1, SMIM12, SMIM15, SMIM2-AS1, SMIM30, SMNDC1, SMOX, SMPD1, SMPD2, SNAP25-AS1, SNAP47, SNAPIN,
SNCA, SNCG, SND1, SNHG11, SNHG7, SNHG8, SNORA13, SNORA24, SNORC, SNORD114-28, SNORD118, SNORD13, SNORD46, SNORD54, SNORD55, SNRK, SNRPB2, SNRPC, SNRPD1, SNRPG, SNX1, SNX10, SNX16, SNX19, SNX25P1,
SNX29P2, SNX30, SNX30-DT, SNX5, SNX7, SNX8, SOCS5, SOD2, SORBS1, SORBS2, SORBS3, SORD2P, SORL1, SORT1, SOWAHC, SOX12, SOX2-OT, SOX6, SOX8, SP110, SP5, SPAG1, SPAG16, SPAG4, SPAG7,
SPAG9, SPARC, SPARCL1, SPATA1, SPATA12, SPATS2L, SPECC1L, SPEF2, SPG21, SPINT2, SPIRE1, SPMIP5, SPOCK2, SPOPL, SPRED1, SPRED2, SPRING1, SPRY1, SPRY2, SPRYD7, SPTBN1, SPTBN4, SRBD1, SRD5A3, SREBF2,
SRFBP1, SRI, SRP72, SRPK1, SRPK2, SRPX2, SRRM3, SRSF10, SSBP1, SSBP2, SSBP3, SSH1, SSR1, SSTR1, SSTR5, SSTR5-AS1, ST3GAL3, ST3GAL4, ST6GAL1, ST8SIA1, STAB1, STAG2, STAG3L5P, STAM, STAMBP,
STARD10, STARD13, STARD3, STARD4, STAT1, STAT2, STAT3, STAT6, STAU2, STEAP2, STEAP2-AS1, STEEP1, STING1, STK10, STK24, STK3, STK38L, STK40, STOML1, STON2, STRA6, STRN3, STUM, STX16, STX16-NPEPL1,
STX17, STX18, STX18-AS1, STX3, STX6, STXBP1, STXBP6, STYK1, STYXL1, SUCLA2, SUCLA2-AS1, SUCLG2, SUCLG2-DT, SUGCT, SUGT1P3, SUGT1P4-STRA6LP, SUGT1P4-STRA6LP-CCDC180, SULF2, SULT1B1, SUN1, SUN3, SVIL, SVIP, SWAP70, SYF2,
SYNE1, SYNGAP1, SYNGR4, SYNPR, SYPL1, SYT8, SYTL3, SZRD1, TAB2, TACC2, TADA2A, TAF6, TAFA2, TAGLN2, TALDO1, TAMM41, TANC1, TANGO6, TAOK3, TARS1, TAS1R1, TASOR2, TAT-AS1, TATDN2, TAX1BP1-AS1,
TBC1D1, TBC1D14, TBC1D16, TBC1D23, TBC1D4, TBCD, TBL1XR1, TBX3, TCEA2, TCEAL8, TCERG1, TCF12, TCF4, TCF7L2, TCN2, TDP1, TDRD7, TEAD4, TEDC1, TEF, Telomerase-vert, TERC, TERF2, TEX15, TEX26-AS2,
TEX261, TFF2, TFF3, TGFB1, TGFBI, TGFBR2, TGIF1, TGILR, TGM2, TGM5, THADA, THAP10, THBS1, THSD1, THUMPD1, TIMM9, TINAGL1, TIPE1, TIPRL, TJP2, TK1, TLCD4, TLDC2, TLE4, TLN1,
TLNRD1, TLR1, TLR3, TLR4, TLR6, TM4SF1, TM4SF1-AS1, TM4SF19, TM4SF4, TM4SF5, TM9SF3, TM9SF4, TMA16, TMBIM1, TMBIM6, TMC4, TMC5-AS1, TMCC1, TMCC3, TMCO6, TMED10, TMEM105, TMEM11, TMEM11-DT, TMEM120B,
TMEM123, TMEM123-DT, TMEM125, TMEM127, TMEM139, TMEM143, TMEM150B, TMEM154, TMEM167A, TMEM184A, TMEM209, TMEM222, TMEM231, TMEM242, TMEM245, TMEM256, TMEM260, TMEM267, TMEM30A-DT, TMEM39A, TMEM51, TMEM51-AS1, TMEM51-AS2, TMEM60, TMEM62,
TMEM63A, TMEM79, TMEM86A, TMEM91, TMEM95, TMOD3, TMPPE, TMPRSS3, TMPRSS4, TMSB4X, TMSB4XP4, TMT1B, TMTC4, TMX2, TMX2-CTNND1, TNC, TNFAIP1, TNFRSF10A, TNFRSF10A-DT, TNFRSF10B, TNFRSF10B-AS1, TNFRSF10C, TNFRSF1A, TNFSF4, TNIK,
TNK2, TNPO1, TNPO2, TNRC18, TNS1, TNS3, TNS4, TOB1, TOB1-AS1, TOB2, TOGARAM2, TOM1, TOM1L2, TOMM20L, TOR4A, TOX4, TP53I3, TP53RK, TPD52L2, TPK1, TPM1, TPM4, TPRA1, TPRG1, TPRXL,
TRA2B, TRAC, TRAF1, TRAF3IP2, TRAF3IP2-AS1, TRAF6, TRAJ52, TRAJ7, TRAM1, TRAPPC2, TRAPPC3, TRAV13-1, TRAV40, TRAV41, TRBJ2-1, TRBJ2-2, TRBJ2-2P, TRBV13, TRBV27, TRBV30, TRBV8-1, TRD-AS1, TRDD3, TRDMT1, TREH,
TREML2, TRIB1, TRIB2, TRIM13, TRIM15, TRIM27, TRIM28, TRIM29, TRIM35, TRIM41, TRIM47, TRIM5, TRIM56, TRIM9, TRIP12, TRIP4, TRMT1, TRPM1, TRPV3, TSC1, TSC22D1, TSC22D1-AS1, TSC22D3, TSC22D4, TSEN15,
TSEN34, TSFM, TSKU, TSKU-AS1, TSPAN1, TSPAN12, TSPAN13, TSPAN14, TSPAN3, TSPAN8, TSPOAP1-AS1, TST, TTC1, TTC12, TTC14, TTC14-DT, TTC21B, TTC24, TTC28, TTC32, TTC38, TTC39A, TTC4, TTC7B, TTC9,
TTC9-DT, TTF2, TTI2, TTLL1, TTLL13, TTLL7, TUB, TUBA4A, TUBAL3, TUBB3, TUBGCP2, TUBGCP3, TUBGCP5, TUBGCP6, TUFT1, TUT1, TVP23A, TXNL1, TXNL4B, TXNRD1, TYW1, TYW3, TYW5, U7, UBA1,
UBA6, UBA6-DT, UBA7, UBALD2, UBC, UBE2C, UBE2D3, UBE2E3, UBE2R2, UBE2R2-AS1, UBE3A, UBE4A, UBLCP1, UBP1, UBR1, UCK2, UFC1, UFM1, UGT1A6, UIMC1, ULBP2, ULK2, UMODL1, UNC119, UNC13D,
UNC5B-AS1, UPF3A, UPP1, UQCC6, UQCRQ, USO1, USP12, USP15, USP3, USP32, USP36, USP5, USP53, USP54, USP7, USPL1, UTP3, UTRN, UTS2B, VAMP2, VAMP8, VANGL1, VASP, VDAC1, VEGFA,
VEPH1, VEZF1, VGLL4, VIL1, VILL, VKORC1, VKORC1L1, VLDLR-AS1, VMA22, VMO1, VMP1, VPS25, VPS26A, VPS26C, VPS28, VPS36, VPS41, VPS72, VRTN, VSIG1, VSNL1, VSTM2A, VTA1, VTRNA1-1, VTRNA1-2,
VWA7, VWF, WARS2, WARS2-AS1, WASF3, WASH3P, WASL, WASL-DT, WBP11, WBP1LP1, WBP4, WDR1, WDR11, WDR11-DT, WDR13, WDR25, WDR31, WDR36, WDR41, WDR43, WDR62, WDR70, WDR81, WEE1, WEE2-AS1,
WFDC3, WIPF2, WNK1, WNT5B, WSB2, WTAP, WWC2, WWP1, XDH, XK, XPNPEP1, XPNPEP2, XPO1, XRCC2, XRCC4, XRN1, XTBD1, XXYLT1, XXYLT1-AS1, XYLT1, XYLT2, YAE1, YAE1-DT, YAF2, YAP1,
YAP1-DT, YARS1, YBX2, YBX3, YIPF4, YJU2B, YME1L1, YOD1, YPEL2, YPEL5, YTHDF2, YWHAB, YWHAE, YWHAH-AS1, YWHAZ, Y_RNA, Z93241.1, Z95114.4, ZBED1, ZBP1, ZBTB10, ZBTB33, ZBTB35, ZBTB37, ZBTB38,
ZBTB40, ZBTB6, ZBTB7C, ZC2HC1A, ZC3H12D, ZC3H13, ZC3H4, ZC3HC1, ZCCHC4, ZCCHC8, ZCWPW1, ZDHHC1, ZDHHC20P2, ZFAND5, ZFP36L1, ZFP64, ZFP91, ZFYVE9, ZHX2, ZKSCAN7, ZMIZ1, ZMIZ1-AS1, ZMIZ2, ZMYM2, ZMYM6,
ZNF114, ZNF148, ZNF155, ZNF16, ZNF18, ZNF19, ZNF200, ZNF22-AS1, ZNF221, ZNF223, ZNF235, ZNF24, ZNF25, ZNF25-DT, ZNF280B, ZNF280C, ZNF280D, ZNF281, ZNF296, ZNF318, ZNF326, ZNF341-AS1, ZNF391, ZNF395, ZNF398,
ZNF41, ZNF425, ZNF432, ZNF436-AS1, ZNF438, ZNF440, ZNF445, ZNF48, ZNF511, ZNF511-PRAP1, ZNF518A, ZNF582, ZNF582-DT, ZNF594, ZNF594-DT, ZNF608, ZNF639, ZNF644, ZNF646, ZNF668, ZNF669, ZNF684, ZNF688, ZNF691, ZNF691-DT,
ZNF696, ZNF775, ZNF782, ZNF792, ZNF799, ZNF827, ZNF836, ZNF85, ZNF860, ZNHIT6, ZNRF3, ZNRF3-AS1, ZRANB2, ZRANB2-DT, ZSCAN12, ZSCAN20, ZSCAN31, ZSWIM3, ZSWIM8, ZSWIM9, ZW10, ZWINT, ZZEF1
